# regulation of monoatomic ion transport (GO:0043269)

Organism: Mus musculus
Source: miEAA, GO Annotations indirect mature

microRNAs (3):
mmu-miR-19b-3p mmu-miR-24-3p mmu-miR-301b-3p
